Set: GTF2F1
Organism: Homo sapiens
Source: Harmonizome dataset ENCODE Transcription Factor Targets (part 2 of 4)
Set type: transcription factor
Association: target gene-transcription factor associations by binding of transcription factor near transcription start site of gene
Measurement: transcription factor DNA-binding by ChIP-seq
general transcription factor IIF, polypeptide 1, 74kDa.  (NCBI Entrez Gene Database, 2962)
Link: http://www.ncbi.nlm.nih.gov/gene/2962

Genes, continued:
CYP2A13, CYP2A6, CYP2J2, CYP2R1, CYP2S1, CYP2U1, CYP39A1, CYP3A5, CYP46A1, CYP4F12, CYP4F3, CYP4V2, CYP4X1, CYP51A1, CYREN, CYRIB, CYSRT1, CYSTM1, CYTH1, CYTH2, CYTH3, CYTOR, CYYR1, CZIB, D21S2088E,
D2HGDH, DAAM1, DAB1, DAB2, DACT3, DAD1, DAG1, DAGLA, DAGLB, DALRD3, DANCR, DAP, DAP3, DAPK1, DAPK2, DAPK3, DAPP1, DARS1, DARS2, DAZAP1, DAZAP2, DBF4, DBF4B, DBI, DBIL5P,
DBN1, DBNDD2, DBNL, DBP, DBR1, DBT, DCAF10, DCAF11, DCAF12, DCAF13, DCAF15, DCAF16, DCAF17, DCAF4, DCAF5, DCAF6, DCAF7, DCAF8, DCAKD, DCBLD1, DCBLD2, DCC, DCDC1, DCDC2B, DCHS2,
DCK, DCLK1, DCLK2, DCLRE1A, DCLRE1B, DCLRE1C, DCP1A, DCP1B, DCP2, DCPH1, DCPS, DCTD, DCTN1, DCTN2, DCTN3, DCTN4, DCTN5, DCTN6, DCTPP1, DCUN1D1, DCUN1D2, DCUN1D3, DCUN1D4, DCUN1D5, DCXR,
DDA1, DDAH1, DDAH2, DDB1, DDB2, DDHD1, DDHD2, DDI2, DDIAS, DDIT3, DDIT4, DDIT4L, DDN, DDOST, DDRGK1, DDX1, DDX10, DDX11, DDX11L10, DDX11L2, DDX12P, DDX17, DDX18, DDX19A, DDX19B,
DDX20, DDX21, DDX23, DDX24, DDX25, DDX27, DDX28, DDX31, DDX39A, DDX39B, DDX3X, DDX41, DDX42, DDX46, DDX47, DDX49, DDX5, DDX50, DDX51, DDX52, DDX54, DDX55, DDX56, DDX59, DDX6,
DDX60, DDX60L, DEAF1, DECR1, DECR2, DEDD, DEDD2, DEF6, DEFB1, DEFB132, DEGS1, DEGS2, DEK, DELE1, DEMA1, DENND10, DENND10P1, DENND11, DENND1A, DENND1B, DENND1C, DENND2C, DENND3, DENND4A, DENND4B,
DENND5A, DENND5B, DENND6A, DENND6B, DENR, DEPDC1, DEPDC1B, DEPDC4, DEPDC5, DEPDC7, DEPP1, DEPTOR, DERA, DERL1, DERL2, DERL3, DES, DESI1, DESI2, DET1, DEUP1, DEXI, DFFA, DFFB, DGAT1,
DGAT2, DGCR2, DGCR6, DGCR6L, DGCR8, DGKE, DGKH, DGKK, DGKQ, DGLUCY, DGUOK, DHCR24, DHCR7, DHDDS, DHDH, DHFR, DHFR2, DHODH, DHPS, DHRS1, DHRS11, DHRS12, DHRS13, DHRS3, DHRS4,
DHRS4-AS1, DHRS4L1, DHRS7, DHRS7B, DHTKD1, DHX15, DHX29, DHX30, DHX32, DHX33, DHX34, DHX35, DHX36, DHX37, DHX38, DHX40, DHX57, DHX8, DHX9, DIABLO, DIAPH1, DIAPH2, DIAPH3, DICER1, DICER1-AS1,
DIDO1, DIMT1, DIO1, DIO3, DIP2A, DIP2B, DIP2C, DIPK1A, DIPK2A, DIRAS1, DIRAS2, DIRC3, DIS3, DIS3L, DIS3L2, DISC1, DISP1, DISP3, DIXDC1, DKC1, DKFZP434J0226, DKK1, DKK2, DKK3, DKKL1,
DLAT, DLD, DLEC1, DLEU1, DLEU2, DLEU7, DLG1, DLG2, DLG4, DLG5, DLGAP1, DLGAP5, DLK1, DLK2, DLL1, DLL3, DLL4, DLST, DLX1, DLX2, DLX3, DLX4, DLX5, DLX6, DMAC2,
DMAC2L, DMAP1, DMC1, DMRT1, DMRT2, DMRTA1, DMRTB1, DMTF1, DMTN, DMWD, DMXL1, DMXL2, DNA2, DNAAF1, DNAAF11, DNAAF19, DNAAF2, DNAAF3, DNAAF4-CCPG1, DNAAF5, DNAAF6, DNAAF8, DNAH1, DNAH10, DNAH11,
DNAH12, DNAH14, DNAH3, DNAH6, DNAH7, DNAH9, DNAI1, DNAI2, DNAI7, DNAJA1, DNAJA2, DNAJA3, DNAJA4, DNAJB1, DNAJB11, DNAJB12, DNAJB13, DNAJB14, DNAJB2, DNAJB4, DNAJB5, DNAJB6, DNAJB9, DNAJC1, DNAJC10,
DNAJC11, DNAJC13, DNAJC14, DNAJC15, DNAJC16, DNAJC17, DNAJC18, DNAJC19, DNAJC2, DNAJC21, DNAJC22, DNAJC24, DNAJC25, DNAJC25-GNG10, DNAJC27, DNAJC27-AS1, DNAJC28, DNAJC3, DNAJC30, DNAJC4, DNAJC5, DNAJC5B, DNAJC6, DNAJC7, DNAJC8,
DNAJC9, DNAJC9-AS1, DNAL1, DNAL4, DNALI1, DNASE1, DNASE1L1, DNASE1L3, DNASE2, DNER, DNHD1, DNLZ, DNM1, DNM1L, DNM2, DNM3, DNM3OS, DNMBP, DNMT1, DNMT3A, DNMT3B, DNPEP, DNPH1, DNTTIP1, DNTTIP2,
DOC2GP, DOCK1, DOCK11, DOCK2, DOCK3, DOCK4, DOCK5, DOCK6, DOCK7, DOCK8, DOCK8-AS1, DOCK9, DOHH, DOK1, DOK2, DOK7, DOLK, DOLPP1, DONSON, DOP1A, DORIP1, DOT1L, DPAGT1, DPCD, DPEP2,
DPEP3, DPF1, DPF2, DPF3, DPH1, DPH2, DPH3, DPH5, DPH6, DPH7, DPM1, DPM2, DPM3, DPP3, DPP4, DPP7, DPP8, DPP9, DPPA2, DPPA4, DPY19L1, DPY19L2P2, DPY19L2P3, DPY19L3, DPY19L4,
DPY30, DPYD, DPYSL2, DPYSL3, DPYSL4, DPYSL5, DQX1, DR1, DRAM1, DRAM2, DRAP1, DRAXIN, DRC10, DRC12, DRC2, DRC3, DRC7, DRC8, DRC9, DRD1, DRD2, DRD3, DRD4, DRG1, DRG2,
DROSHA, DSC2, DSC3, DSCC1, DSCR4, DSCR8, DSCR9, DSE, DSEL, DSG2, DSN1, DSP, DSTN, DSTYK, DTD1, DTD2, DTL, DTNA, DTNB, DTNBP1, DTWD1, DTWD2, DTX3, DTX3L, DTX4,
DTYMK, DUOX2, DUOXA2, DUS1L, DUS2, DUS3L, DUS4L, DUSP1, DUSP10, DUSP11, DUSP12, DUSP13B, DUSP14, DUSP16, DUSP18, DUSP19, DUSP2, DUSP22, DUSP23, DUSP28, DUSP29, DUSP3, DUSP4, DUSP5, DUSP6,
DUSP7, DUSP8, DUT, DVL1, DVL2, DVL3, DXO, DYDC1, DYDC2, DYM, DYNC1H1, DYNC1I1, DYNC1I2, DYNC1LI1, DYNC1LI2, DYNC2H1, DYNC2LI1, DYNLL1, DYNLL2, DYNLRB1, DYNLRB2, DYNLT1, DYNLT3, DYRK1A, DYRK1B,
DYRK2, DYRK3, DYSF, DZANK1, DZIP1, DZIP1L, DZIP3, E2F1, E2F2, E2F3, E2F4, E2F5, E2F6, E2F7, E2F8, E4F1, EAF1, EAF2, EAPP, EARS2, EBAG9, EBF2, EBNA1BP2, EBP, EBPL,
ECD, ECE1, ECE2, ECEL1P2, ECH1, ECHDC1, ECHDC2, ECHDC3, ECI1, ECI2, ECM1, ECPAS, ECSIT, ECT2L, EDA, EDA2R, EDAR, EDARADD, EDC3, EDC4, EDEM1, EDEM2, EDEM3, EDF1, EDIL3,
EDN1, EDN2, EDRF1, EEA1, EED, EEF1A1, EEF1A2, EEF1AKMT1, EEF1AKMT2, EEF1AKMT3, EEF1B2, EEF1D, EEF1DP3, EEF1E1, EEF1E1-BLOC1S5, EEF1G, EEF2, EEF2K, EEF2KMT, EEFSEC, EEIG1, EEIG2, EEPD1, EFCAB10, EFCAB11,
EFCAB12, EFCAB13, EFCAB14, EFCAB6, EFCAB7, EFCC1, EFEMP1, EFEMP2, EFHC1, EFHD1, EFL1, EFNA1, EFNA4, EFNA5, EFNB1, EFNB2, EFNB3, EFR3A, EFR3B, EFS, EFTUD2, EGFEM1P, EGFL7, EGFR, EGLN2,
EGLN3, EGR1, EGR2, EGR3, EGR4, EHBP1, EHBP1L1, EHD1, EHD2, EHD3, EHD4, EHHADH, EHMT1, EI24, EID1, EID2, EID2B, EID3, EIF1, EIF1AD, EIF1AX, EIF1B, EIF2A, EIF2AK1, EIF2AK2,
EIF2AK3, EIF2AK4, EIF2B1, EIF2B2, EIF2B3, EIF2B4, EIF2B5, EIF2D, EIF2S1, EIF2S2, EIF2S3, EIF3A, EIF3B, EIF3D, EIF3E, EIF3F, EIF3G, EIF3H, EIF3I, EIF3J, EIF3K, EIF3L, EIF3M, EIF4A1, EIF4A2,
EIF4A3, EIF4B, EIF4E, EIF4E1B, EIF4E2, EIF4EBP1, EIF4EBP2, EIF4EBP3, EIF4ENIF1, EIF4G1, EIF4G2, EIF4G3, EIF4H, EIF5, EIF5A, EIF5A2, EIF5B, EIF6, ELAC1, ELAC2, ELAPOR1, ELAPOR2, ELAVL1, ELAVL2, ELAVL3,
ELAVL4, ELF1, ELF3, ELF4, ELF5, ELFN2, ELK1, ELK3, ELK4, ELL, ELL2, ELL3, ELMO1, ELMO2, ELMO3, ELMOD2, ELMOD3, ELN, ELOF1, ELOVL1, ELOVL2, ELOVL3, ELOVL4, ELOVL5, ELOVL6,
ELOVL7, ELP1, ELP2, ELP3, ELP4, ELP5, ELP6, EMB, EMC1, EMC10, EMC2, EMC3, EMC4, EMC6, EMC7, EMC8, EMC9, EMD, EME1, EME2, EMG1, EMID1, EML1, EML2, EML3,
EML4, EML5, EML6, EMP1, EMP2, EMP3, EMSY, EMX1, EMX2, EN1, EN2, ENAH, ENC1, ENDOD1, ENDOG, ENDOV, ENG, ENGASE, ENHO, ENKD1, ENKUR, ENO1, ENO1-AS1, ENO2, ENO3,
ENO4, ENOPH1, ENOSF1, ENOX1, ENOX2, ENPP2, ENPP4, ENPP5, ENSA, ENTPD2, ENTPD3, ENTPD3-AS1, ENTPD4, ENTPD5, ENTPD6, ENTPD7, ENTPD8, ENTR1, ENTREP1, ENTREP2, ENTREP3, ENY2, EOGT, EOLA1, EOLA2,
EOMES, EP300, EP400, EP400P1, EPAS1, EPB41, EPB41L2, EPB41L3, EPB41L4A, EPB41L4A-AS1, EPB41L4B, EPB41L5, EPC1, EPC2, EPCAM, EPCIP-AS1, EPDR1, EPG5, EPGN, EPHA1, EPHA10, EPHA2, EPHA3, EPHA4, EPHA5,
EPHA6, EPHA7, EPHB1, EPHB3, EPHB4, EPHB6, EPHX1, EPHX2, EPHX3, EPM2A, EPM2AIP1, EPN1, EPN3, EPOP, EPOR, EPPIN, EPPIN-WFDC6, EPPK1, EPRS1, EPS15, EPS15L1, EPS8, EPS8L2, EPS8L3, ERAL1,
ERAP1, ERAP2, ERAS, ERBB2, ERBB3, ERBIN, ERC1, ERC2, ERCC1, ERCC2, ERCC3, ERCC4, ERCC5, ERCC6, ERCC6L, ERCC6L2, ERCC6L2-AS1, ERCC8, EREG, ERF, ERG28, ERGIC1, ERGIC2, ERGIC3, ERH,
ERI1, ERI2, ERI3, ERICH1, ERICH5, ERICH6, ERICH6B, ERLEC1, ERLIN1, ERLIN2, ERMAP, ERMARD, ERMN, ERMP1, ERN1, ERO1A, ERO1B, ERP29, ERP44, ERRFI1, ERV3-1, ERVMER34-1, ESAM, ESCO1, ESCO2,
ESD, ESF1, ESM1, ESPL1, ESPN, ESPNP, ESR2, ESRG, ESRP1, ESRP2, ESRRA, ESS2, ESYT1, ESYT2, ESYT3, ETAA1, ETF1, ETFA, ETFB, ETFDH, ETFRF1, ETHE1, ETNK1, ETS1, ETS2,
ETV1, ETV2, ETV3, ETV4, ETV5, ETV6, ETV7, EVA1B, EVA1C, EVC, EVC2, EVI5, EVI5L, EVL, EVPL, EVPLL, EWSAT1, EWSR1, EXD1, EXD2, EXD3, EXO1, EXO5, EXOC1, EXOC2,
EXOC3, EXOC3-AS1, EXOC3L1, EXOC3L2, EXOC3L4, EXOC4, EXOC5, EXOC6B, EXOC7, EXOC8, EXOG, EXOSC1, EXOSC10, EXOSC2, EXOSC3, EXOSC4, EXOSC5, EXOSC6, EXOSC7, EXOSC8, EXOSC9, EXPH5, EXT1, EXT2, EXTL1,
EXTL2, EXTL3, EYA1, EYA3, EYA4, EZH1, EZH2, EZR, F11, F11R, F2R, F2RL1, F2RL3, F3, FA2H, FAAH, FAAH2, FAAP100, FAAP20, FAAP24, FABP3, FABP5, FABP5P3, FABP6, FADD,
FADS1, FADS2, FAF1, FAF2, FAH, FAHD1, FAHD2A, FAIM, FAM110A, FAM110B, FAM110C, FAM111A, FAM111B, FAM114A2, FAM117A, FAM117B, FAM120A, FAM120A2P, FAM120AOS, FAM120B, FAM120C, FAM124A, FAM124B, FAM131A, FAM131B,
FAM131C, FAM133A, FAM133B, FAM135A, FAM13A, FAM13B, FAM13C, FAM149A, FAM149B1, FAM151B, FAM156A, FAM161A, FAM161B, FAM162A, FAM162B, FAM167A, FAM167B, FAM168A, FAM168B, FAM169A, FAM171A2, FAM171B, FAM174A, FAM174B, FAM174C,
FAM177A1, FAM177B, FAM181B, FAM184B, FAM185A, FAM186B, FAM193B, FAM199X, FAM201A, FAM204A, FAM20A, FAM20B, FAM216A, FAM217A, FAM217B, FAM218A, FAM219A, FAM219B, FAM220A, FAM221A, FAM221B, FAM222A, FAM222B, FAM227B, FAM229B,
FAM234A, FAM234B, FAM241A, FAM241B, FAM24A, FAM24B, FAM24B-CUZD1, FAM32A, FAM3A, FAM3C, FAM43A, FAM43B, FAM47E, FAM47E-STBD1, FAM50B, FAM53A, FAM53B, FAM53C, FAM66B, FAM76A, FAM76B, FAM78A, FAM78B, FAM81A, FAM86C1P,
FAM86C2P, FAM86DP, FAM86EP, FAM86FP, FAM86HP, FAM89B, FAM8A1, FAM91A1, FAN1, FANCA, FANCB, FANCC, FANCD2, FANCE, FANCF, FANCG, FANCI, FANCL, FANCM, FANK1, FAR1, FARP1, FARP2, FARS2, FARSA,
FARSB, FAS, FAS-AS1, FASN, FASTK, FASTKD1, FASTKD2, FASTKD3, FASTKD5, FAT1, FAT4, FAU, FAXC, FAXDC2, FBF1, FBH1, FBL, FBLIM1, FBLL1, FBLN1, FBLN7, FBN1, FBN2, FBN3, FBP1,
FBXL12, FBXL13, FBXL14, FBXL15, FBXL17, FBXL18, FBXL19, FBXL19-AS1, FBXL2, FBXL20, FBXL21P, FBXL3, FBXL4, FBXL5, FBXL6, FBXL8, FBXL9P, FBXO11, FBXO15, FBXO16, FBXO17, FBXO2, FBXO21, FBXO22, FBXO24,
FBXO27, FBXO28, FBXO3, FBXO30, FBXO31, FBXO32, FBXO33, FBXO34, FBXO36, FBXO38, FBXO4, FBXO40, FBXO41, FBXO42, FBXO43, FBXO44, FBXO45, FBXO46, FBXO47, FBXO48, FBXO5, FBXO6, FBXO7, FBXO8, FBXO9,
FBXW11, FBXW2, FBXW4, FBXW4P1, FBXW5, FBXW7, FBXW8, FBXW9, FCF1, FCGR2A, FCGRT, FCHO2, FCHSD1, FCHSD2, FCRL3, FCSK, FDFT1, FDPS, FDX1, FDX2, FDXACB1, FDXR, FECH, FEM1A, FEM1B,
FEM1C, FEN1, FER, FER1L5, FER1L6-AS1, FERD3L, FERMT1, FERMT2, FERMT3, FERRY3, FES, FEZ1, FEZ2, FEZF1, FEZF2, FFAR4, FGD4, FGD6, FGF1, FGF11, FGF12, FGF13, FGF14, FGF14-IT1, FGF18,
FGF19, FGF2, FGF20, FGF21, FGF23, FGF5, FGF8, FGF9, FGFBP3, FGFR1, FGFR1OP2, FGFR2, FGFR3, FGFR4, FGFRL1, FGGY, FGL2, FH, FHIP1A, FHIP1B, FHIP2A, FHIP2B, FHIT, FHL3, FHOD1,
FHOD3, FIBCD1, FIBP, FICD, FIG4, FIGLA, FIGN, FIGNL1, FIMP1, FIP1L1, FIRRM, FIS1, FITM2, FIZ1, FJX1, FKBP10, FKBP11, FKBP14, FKBP15, FKBP1A, FKBP1A-SDCBP2, FKBP2, FKBP3, FKBP4, FKBP5,
FKBP7, FKBP8, FKBP9, FKBPL, FKTN, FLAD1, FLCN, FLI1, FLII, FLJ13224, FLJ21408, FLJ22184, FLJ30679, FLJ33534, FLJ36000, FLJ36777, FLJ37035, FLJ40194, FLJ42351, FLNA, FLNB, FLNC, FLOT2, FLRT2, FLT1,
FLT3, FLT3LG, FLVCR1, FLVCR1-DT, FLVCR2, FLYWCH1, FLYWCH2, FMC1, FMN1, FMNL2, FMNL3, FMO4, FMR1, FN1, FN3K, FN3KRP, FNBP1, FNBP1L, FNBP4, FNDC1, FNDC11, FNDC3A, FNDC3B, FNDC4, FNDC5,
FNDC8, FNIP1, FNIP2, FNTA, FNTB, FOCAD, FOS, FOSB, FOSL1, FOSL2, FOXA1, FOXA3, FOXB1, FOXB2, FOXC1, FOXC2, FOXD1, FOXD2, FOXD3, FOXE1, FOXE3, FOXF1, FOXF2, FOXG1, FOXH1,
FOXI2, FOXI3, FOXJ2, FOXJ3, FOXK1, FOXK2, FOXL1, FOXL2, FOXL2NB, FOXM1, FOXN1, FOXN2, FOXN3, FOXN4, FOXO1, FOXO3, FOXO4, FOXP1, FOXP2, FOXP3, FOXP4, FOXQ1, FOXRED1, FOXRED2, FOXS1,
FPGS, FPGT, FPGT-TNNI3K, FPR3, FRA10AC1, FRAS1, FRAT1, FRAT2, FREM2, FRG1, FRG1BP, FRG2C, FRK, FRMD3, FRMD5, FRMD6-AS1, FRMD8, FRMPD1, FRRS1, FRRS1L, FRS2, FRS3, FRY, FRYL, FRZB,
FSAF1, FSBP, FSCN1, FSCN2, FSD1, FSD1L, FSIP1, FSIP2, FST, FSTL1, FSTL3, FTCDNL1, FTH1, FTL, FTO, FTSJ1, FTSJ3, FTX, FUBP1, FUBP3, FUCA1, FUCA2, FUNDC1, FUNDC2, FURIN,
FUS, FUT1, FUT2, FUT2BP, FUT4, FUT7, FUT8, FUT9, FUZ, FXN, FXR1, FXR2, FXYD3, FXYD5, FXYD6, FXYD6-FXYD2, FXYD7, FYB2, FYCO1, FYN, FYTTD1, FZD1, FZD10, FZD2, FZD3,
FZD4, FZD5, FZD6, FZD7, FZD8, FZD9, FZR1, G0S2, G2E3, G3BP1, G3BP2, G6PC3, G6PD, GAA, GAB1, GAB2, GABARAP, GABARAPL1, GABARAPL2, GABBR2, GABPA, GABPB1, GABPB1-IT1, GABPB2, GABRA1,
GABRA3, GABRA5, GABRD, GABRE, GABRG1, GABRG2, GABRQ, GAD1, GAD2, GADD45A, GADD45B, GADD45G, GADD45GIP1, GAK, GAL, GAL3ST2, GAL3ST4, GALC, GALE, GALK1, GALK2, GALM, GALNS, GALNT10, GALNT11,
GALNT12, GALNT13, GALNT14, GALNT18, GALNT2, GALNT3, GALNT4, GALNT5, GALNT6, GALNT7, GALNT8, GALNT9, GALR2, GALR3, GALT, GAN, GANAB, GANC, GAP43, GAPDH, GAPVD1, GAR1, GAREM1, GAREM2, GARIN1A,
GARIN5A, GARRE1, GARS1, GART, GAS1, GAS2L1, GAS2L3, GAS5, GAS6, GAS7, GASK1A, GATA1, GATA2, GATA3, GATA6, GATAD1, GATAD2A, GATAD2B, GATB, GATC, GATD1, GATD3, GATM, GBA1, GBA1LP,
GBA2, GBE1, GBF1, GBGT1, GBP3, GBX1, GBX2, GCA, GCAT, GCC1, GCC2, GCDH, GCFC2, GCGR, GCH1, GCHFR, GCKR, GCLC, GCLM, GCN1, GCNA, GCNT2, GCSH, GDAP1, GDAP1L1,
GDAP2, GDE1, GDF1, GDF11, GDF15, GDF5, GDF6, GDF9, GDI2, GDNF, GDPD1, GDPD2, GDPD3, GDPD5, GDPGP1, GEM, GEMIN2, GEMIN4, GEMIN5, GEMIN6, GEMIN7, GEMIN8, GEMIN8P4, GEN1, GET3,
GET4, GFER, GFI1, GFI1B, GFM1, GFM2, GFOD1, GFOD2, GFPT1, GFPT2, GFRA2, GFRA3, GGA1, GGA2, GGA3, GGACT, GGCT, GGCX, GGH, GGN, GGNBP1, GGNBP2, GGPS1, GGT5, GGT7,
GGTA1P, GH1, GHDC, GHITM, GHR, GHRLOS, GID4, GID8, GIGYF2, GIMAP5, GIN1, GINM1, GINS1, GINS2, GINS3, GINS4, GIPC1, GIPC2, GIPR, GIT1, GIT2, GJA1, GJA10, GJA3, GJA5,
GJB3, GJB5, GJC1, GJC3, GJD2, GJD3, GK, GK5, GLA, GLB1, GLB1L, GLB1L2, GLB1L3, GLCCI1, GLCE, GLDC, GLDN, GLE1, GLG1, GLI1, GLI3, GLI4, GLIPR1L1, GLIPR1L2, GLMN,
GLMP, GLO1, GLOD4, GLOD5, GLRA1, GLRA2, GLRA3, GLRX, GLRX2, GLRX3, GLRX5, GLS, GLS2, GLT8D1, GLT8D2, GLTP, GLTPD2, GLUD1, GLUL, GLYATL1, GLYATL3, GLYCTK, GLYR1, GM2A, GMCL1,
GMDS, GMEB1, GMEB2, GMFB, GMIP, GMNC, GMNN, GMPPA, GMPPB, GMPR, GMPR2, GMPS, GNA12, GNA13, GNA14, GNAI1, GNAI2, GNAI3, GNAL, GNAO1-AS1, GNAQ, GNAS-AS1, GNAT1, GNAZ, GNB1,
GNB1L, GNB2, GNB4, GNG10, GNG11, GNG12, GNG2, GNG3, GNG4, GNG5, GNG8, GNGT2, GNL2, GNL3, GNL3L, GNMT, GNPAT, GNPDA1, GNPDA2, GNPNAT1, GNPTAB, GNPTG, GNRHR2, GNS, GOLGA1,
GOLGA2, GOLGA4, GOLGA5, GOLGA7, GOLGA8A, GOLGA8B, GOLGB1, GOLIM4, GOLM1, GOLM2, GOLPH3, GOLPH3L, GOLT1A, GOLT1B, GON4L, GON7, GOPC, GORAB, GORASP1, GORASP2, GOSR1, GOSR2, GOT1, GOT2, GP1BB,
GP5, GP6, GPAA1, GPALPP1, GPAM, GPAT3, GPAT4, GPATCH1, GPATCH11, GPATCH2, GPATCH2L, GPATCH3, GPATCH4, GPATCH8, GPBAR1, GPBP1, GPBP1L1, GPC1, GPC2, GPC3, GPC4, GPC5, GPC6, GPCPD1, GPD1,
GPD1L, GPD2, GPER1, GPHA2, GPHN, GPHRA, GPHRB, GPI, GPKOW, GPM6A, GPM6B, GPN1, GPN2, GPN3, GPR107, GPR108, GPR12, GPR137, GPR137B, GPR137C, GPR139, GPR142, GPR143, GPR148, GPR150,
GPR153, GPR155, GPR156, GPR157, GPR158, GPR160, GPR161, GPR173, GPR176, GPR180, GPR19, GPR20, GPR26, GPR3, GPR35, GPR37, GPR37L1, GPR39, GPR50, GPR6, GPR62, GPR63, GPR68, GPR78, GPR85,
GPR87, GPR88, GPRASP3, GPRC5A, GPRC5B, GPRC5C, GPRIN1, GPRIN2, GPS1, GPS2, GPSM2, GPT2, GPX1, GPX3, GPX4, GPX7, GPX8, GRAMD1A, GRAMD1C, GRAMD2A, GRB10, GRB14, GRB2, GRB7, GREB1,
GREM1, GRHL1, GRHL2, GRHPR, GRIA1, GRIA2, GRIA4, GRID1, GRID2, GRIK1-AS2, GRIN2A, GRIN3A, GRIN3B, GRIPAP1, GRK2, GRK3, GRK4, GRK5, GRK6, GRM2, GRM4, GRM8, GRN, GRPEL1, GRPEL2,
GRPR, GRSF1, GRWD1, GSC2, GSDMD, GSDME, GSE1, GSG1, GSK3A, GSK3B, GSN, GSPT1, GSPT2, GSR, GSS, GSTA4, GSTCD, GSTK1, GSTM1, GSTM2, GSTM3, GSTM4, GSTO1, GSTO2, GSTP1,
GSTT1, GSTZ1, GSX1, GTF2A1, GTF2A2, GTF2B, GTF2E1, GTF2E2, GTF2F1, GTF2F2, GTF2H1, GTF2H2C, GTF2H2C_2, GTF2H3, GTF2H5, GTF2I, GTF2IRD1, GTF2IRD2B, GTF3A, GTF3C1, GTF3C2, GTF3C3, GTF3C4, GTF3C5, GTF3C6,
GTPBP1, GTPBP10, GTPBP2, GTPBP3, GTPBP4, GTPBP8, GTSE1, GTSE1-DT, GTSF1, GUCA1A, GUCA1B, GUCA2A, GUCA2B, GUCD1, GUCY1A1, GUCY1A2, GUCY1B1, GUCY1B2, GUCY2C, GUCY2EP, GUF1, GUK1, GULP1, GUSB, GUSBP1,
GUSBP11, GUSBP2, GUSBP4, GUSBP5, GXYLT1, GXYLT2, GYG1, GYPC, GYS1, GYS2, H1-0, H1-1, H1-10, H1-10-AS1, H1-2, H1-3, H1-4, H1-5, H2AC11, H2AC12, H2AC13, H2AC14, H2AC15, H2AC16, H2AC17,
H2AC18, H2AC19, H2AC20, H2AC21, H2AC25, H2AC4, H2AC6, H2AC7, H2AC8, H2AJ, H2AX, H2AZ1, H2AZ2, H2BC10, H2BC11, H2BC12, H2BC13, H2BC14, H2BC15, H2BC17, H2BC18, H2BC20P, H2BC21, H2BC26, H2BC3,
H2BC4, H2BC5, H2BC6, H2BC7, H2BC8, H2BC9, H3-3A, H3-3B, H3C1, H3C10, H3C11, H3C12, H3C13, H3C2, H3C3, H3C4, H3C6, H3C7, H3C8, H3P6, H4C1, H4C11, H4C12, H4C13, H4C16,
H4C2, H4C3, H4C4, H4C5, H4C6, H4C8, H4C9, H6PD, HAAO, HABP4, HACD1, HACD2, HACD3, HACD4, HACE1, HACL1, HACL2, HADH, HADHA, HADHB, HAGH, HAGHL, HAL, HAND1, HAO2,
HAP1, HAPLN1, HAPLN2, HAPLN3, HAPSTR1, HARBI1, HARS1, HARS2, HAS2, HAS2-AS1, HAS3, HASPIN, HAT1, HAUS1, HAUS2, HAUS3, HAUS4, HAUS5, HAUS6, HAUS7, HAUS8, HAX1, HBA1, HBB, HBBP1,
HBE1, HBEGF, HBM, HBP1, HBQ1, HBS1L, HCCAT5, HCCS, HCFC1, HCFC1R1, HCFC2, HCG11, HCG18, HCG25, HCK, HCN1, HCN2, HCN3, HCRT, HDAC1, HDAC10, HDAC11, HDAC2, HDAC3, HDAC4,
HDAC5, HDAC6, HDAC7, HDAC8, HDDC2, HDDC3, HDGF, HDGFL2, HDGFL3, HDHD2, HDHD3, HDHD5, HDHD5-AS1, HDIP1, HDLBP, HEATR1, HEATR3, HEATR5A, HEATR5B, HEATR6, HEBP1, HEBP2, HECA, HECTD1, HECTD2,
HECTD3, HECTD4, HECW1, HECW2, HEG1, HELB, HELLS, HELQ, HELT, HELZ, HELZ2, HEMK1, HEMK2, HENMT1, HEPH, HEPN1, HERC1, HERC2P2, HERC3, HERC4, HERC5, HERC6, HERPUD1, HERPUD2, HES1,
HES2, HES3, HES4, HES5, HES6, HES7, HESX1, HEXA, HEXA-AS1, HEXB, HEXD, HEXIM1, HEXIM2, HEY1, HEY2, HEYL, HFE, HFM1, HGD, HGFAC, HGS, HGSNAT, HHEX, HHIPL1, HIBADH,
HIBCH, HIC1, HID1, HIF1A, HIF1A-AS2, HIF1AN, HIF3A, HIGD1A, HIGD2A, HIGD2B, HIKESHI, HILPDA, HINFP, HINT1, HINT2, HINT3, HIP1, HIP1R, HIPK1, HIPK2, HIPK3, HIRA, HIRIP3, HIVEP1, HIVEP2,
HIVEP3, HJURP, HJV, HK2, HLA-DRB5, HLA-E, HLA-H, HLA-L, HLCS, HLF, HLTF, HM13, HMBOX1, HMBS, HMCES, HMCN1, HMG20A, HMG20B, HMGA1, HMGA2, HMGB1, HMGB2, HMGB3, HMGCL, HMGCR,
HMGCS1, HMGN1, HMGN2, HMGN3, HMGN4, HMGN5, HMGXB3, HMGXB4, HMMR, HMOX1, HMOX2, HMSD, HMX2, HMX3, HNF1A, HNF1A-AS1, HNMT, HNRNPA0, HNRNPA1, HNRNPA1L2, HNRNPA1P10, HNRNPA2B1, HNRNPA3, HNRNPAB, HNRNPC,
HNRNPD, HNRNPDL, HNRNPF, HNRNPH1, HNRNPH2, HNRNPH3, HNRNPK, HNRNPL, HNRNPLL, HNRNPM, HNRNPR, HNRNPU, HNRNPUL1, HNRNPUL2, HNRNPUL2-BSCL2, HOMER1, HOMER3, HOMEZ, HOOK1, HOOK2, HOOK3, HOTAIR, HOTAIRM1, HOTTIP, HOXA1,
HOXA10, HOXA10-HOXA9, HOXA11, HOXA11-AS, HOXA13, HOXA4, HOXA5, HOXA7, HOXB13, HOXB2, HOXB4, HOXB5, HOXB6, HOXB7, HOXB8, HOXB9, HOXC10, HOXC11, HOXC12, HOXC13, HOXC4, HOXC5, HOXC6, HOXC9, HOXD1,
HOXD10, HOXD11, HOXD12, HOXD13, HOXD8, HP1BP3, HPCA, HPCAL1, HPCAL4, HPD, HPDL, HPF1, HPN, HPRT1, HPS1, HPS3, HPS4, HPS5, HPS6, HPSE, HPSE2, HR, HRAS, HRC, HRCT1,
HRH1, HRH3, HRK, HROB, HS1BP3, HS2ST1, HS3ST1, HS3ST2, HS3ST3A1, HS3ST3B1, HS6ST1, HSBP1, HSBP1L1, HSCB, HSD11B1L, HSD11B2, HSD17B10, HSD17B11, HSD17B12, HSD17B14, HSD17B4, HSD17B7, HSD3B7, HSDL1, HSDL2,
HSF1, HSF2, HSF2BP, HSF4, HSP90AA1, HSP90AB1, HSP90AB4P, HSP90B1, HSPA12A, HSPA13, HSPA14, HSPA1L, HSPA2, HSPA4, HSPA4L, HSPA5, HSPA6, HSPA8, HSPA9, HSPB1, HSPB2, HSPB2-C11orf52, HSPB6, HSPB8, HSPB9,
HSPBAP1, HSPBP1, HSPD1, HSPE1, HSPE1-MOB4, HSPG2, HSPH1, HTATIP2, HTATSF1, HTR1A, HTR1B, HTR1E, HTR2C, HTR3A, HTR5A, HTR7, HTR7P1, HTRA2, HTRA4, HTT, HTT-AS, HUNK, HUS1, HUWE1, HVCN1,
HYAL2, HYAL3, HYCC1, HYCC2, HYDIN, HYI, HYKK, HYLS1, HYMAI, HYOU1, HYPK, IAH1, IARS1, IARS2, IBA57, IBTK, ICA1, ICA1L, ICAM1, ICAM4, ICAM5, ICE1, ICE2, ICMT, ICOSLG,
ID1, ID2, ID3, ID4, IDE, IDH1, IDH2, IDH3A, IDH3B, IDH3G, IDI1, IDNK, IDS, IDUA, IER2, IER3, IER3IP1, IER5, IER5L, IFFO1, IFFO2, IFI16, IFI27L1, IFI27L2, IFI30,
IFI35, IFI6, IFIH1, IFIT1, IFIT2, IFIT3, IFIT5, IFITM1, IFITM2, IFITM3, IFNAR1, IFNAR2, IFNG, IFNGR1, IFNGR2, IFNLR1, IFRD1, IFRD2, IFT122, IFT140, IFT172, IFT20, IFT22, IFT25, IFT27,
IFT38, IFT43, IFT46, IFT52, IFT57, IFT74, IFT80, IFT81, IFT88, IFTAP, IGBP1, IGDCC3, IGDCC4, IGF1R, IGF2, IGF2BP1, IGF2BP2, IGF2BP2-AS1, IGF2BP3, IGF2R, IGFBP2, IGFBP3, IGFBP4, IGFBP5, IGFBP6,
IGFBPL1, IGFL4, IGFLR1, IGHMBP2, IGSF11, IGSF22, IGSF23, IGSF3, IGSF8, IGSF9, IGSF9B, IK, IKBIP, IKBKB, IKBKE, IKBKG, IKZF2, IKZF3, IKZF4, IKZF5, IL10RA, IL10RB, IL11RA, IL12A, IL12B,
IL13RA1, IL15, IL15RA, IL17C, IL17RA, IL17RB, IL17RC, IL17RD, IL18, IL18RAP, IL1A, IL1B, IL1RAP, IL1RAPL2, IL20, IL20RA, IL20RB, IL22RA1, IL24, IL27, IL27RA, IL3RA, IL4I1, IL4R, IL6,
IL6R, IL6ST, IL7, ILDR1, ILDR2, ILF2, ILF3, ILK, ILKAP, ILRUN, IMMP1L, IMMP2L, IMMT, IMP3, IMP4, IMPA1, IMPA2, IMPACT, IMPDH1, IMPDH2, INA, INAFM1, INAVA, INCA1, INCENP,
INF2, ING1, ING2, ING3, ING4, ING5, INHA, INHBE, INIP, INKA1, INKA2, INO80, INO80B, INO80B-WBP1, INO80C, INO80D, INO80E, INPP1, INPP5A, INPP5B, INPP5E, INPP5F, INPP5J, INPP5K, INPPL1,
INSIG1, INSIG2, INSL6, INSM1, INSM2, INSR, INSYN2B, INTS1, INTS10, INTS11, INTS12, INTS13, INTS15, INTS2, INTS3, INTS4, INTS5, INTS6, INTS6L, INTS7, INTS8, INTS9, INTU, INVS, IP6K1,
IP6K2, IPMK, IPO11, IPO13, IPO4, IPO7, IPO8, IPO9, IPPK, IQCB1, IQCC, IQCE, IQCH, IQCK, IQCN, IQGAP1, IQGAP2, IQGAP3, IQSEC1, IQUB, IRAG1-AS1, IRAK1, IRAK1BP1, IRAK2, IRAK3,
IRAK4, IREB2, IRF1, IRF2, IRF2BP1, IRF2BP2, IRF2BPL, IRF3, IRF4, IRF6, IRF9, IRGM, IRGQ, IRS1, IRS2, IRS4, IRX2, IRX2-DT, IRX3, IRX4, IRX5, IRX6, ISCA1, ISCA2, ISCU,
ISG15, ISG20, ISG20L2, ISL1, ISL2, ISLR2, ISM1, ISM2, ISOC1, ISOC2, IST1, ISY1, ISY1-RAB43, ISYNA1, ITCH, ITFG1, ITFG2, ITGA1, ITGA10, ITGA11, ITGA2, ITGA3, ITGA4, ITGA5, ITGA6,
ITGA8, ITGAV, ITGB1, ITGB1BP1, ITGB1BP2, ITGB2, ITGB3, ITGB3BP, ITGB4, ITGB5, ITGB8, ITLN2, ITM2A, ITM2B, ITM2C, ITPA, ITPK1, ITPKA, ITPKB, ITPKC, ITPR1, ITPR2, ITPR3, ITPRIP, ITPRIPL1,
ITPRIPL2, ITSN1, ITSN2, IVD, IVNS1ABP, IWS1, IZUMO1, IZUMO4, JADE1, JADE2, JADE3, JAG1, JAG2, JAGN1, JAK1, JAK2, JAK3, JAKMIP1, JAKMIP2, JAM2, JAM3, JARID2, JDP2, JKAMP, JMJD1C,
JMJD4, JMJD6, JMJD7, JMJD7-PLA2G4B, JMJD8, JMY, JOSD1, JOSD2, JPH1, JPH2, JPH4, JPT1, JPT2, JPX, JRK, JRKL, JTB, JUN, JUNB, JUND, JUP, KANK1, KANK3, KANSL1L, KANSL2
